Organism: Homo sapiens
Source: Harmonizome dataset DISEASES Text-mining Gene-Disease Association Evidence Scores 2025
Set type: disease
Association: gene-disease associations from automated text-mining of biomedical literature
Measurement: association by text-mining

Genes (109):
AFP, AEBP1, FAM171B, OR10G4, OR4C3, CFAP65, FABP2, SPATA17, DSE, LRRCC1, PAPPA, ALB, CRP, INA, PITX2, ACHE, SULT1A1, SERPINB13, PLEKHG4B, ATP12A, ATP4A, SERPINB10, GCG, TMEM37, CPA6,
FAM171A1, MTHFR, SERPINB6, CDH7, CDH20, CHST14, CNR1, IL6, INSL3, GPT, BMP1, BMS1, MYBPC2, SULT2A1, TFAP2A, SCRIB, INS, TTC7A, CDH19, CYP1A1, MESP2, OR13F1, MLN, PDE4DIP, HOXB5,
GOT2, KIT, SHH, SERPINB9, HHIP, SULT1A3, KLRB1, GLP2R, CXCL8, UNCX, SULT1A4, ZNF717, RALYL, POMC, CYP2A6, GNB3, SERPINB4, GATA5, DGKK, MTHFSD, FOXF1, NKX3-2, BARX1, ALX4, BCAS3,
AGTPBP1, ADD1, HOXB4, FGF7, BMP4, CRPPA, IL1B, KLK14, SERPINB3, EGF, OPN5, CYP1A2, FGF10, ISL1, SIX4, CD4, F2, MIB2, IFNG, FGF8, LTF, DOCK6, GAST, SULT1E1, OR2C1,
EMX2, FGF19, TGFB1, CHD7, PPIG, ARRB2, CROCC, SBSN, TNF

Gene set: Gastroschisis
OMIM mapping confirmed by DO. [SN]. (Human Disease Ontology, DOID_11044)
